InterPro Predicted Protein Domain Annotations
Organism: Homo sapiens
Source: Harmonizome
Protein domains predicted for gene products based on sequence similarity to known domain signatures

RNMT (mRNA (guanine-N(7))-methyltransferase)
AASDHPPT (4'-phosphopantetheinyl transferase superfamily)
PALM, PALM2AKAP2, PALMD (Paralemmin)
CDC50A, CDC50B (CDC50/LEM3 family)
CHRM1 (Muscarinic acetylcholine receptor M1)
TSLIG3A, TSLIG3B, TSLIG3C (Uncharacterised protein family FAM98)
BORCS5 (Tumour suppressor protein, LOH1CR12)
ALG6, ALG8 (Glycosyl transferase, ALG6/ALG8)
TMOD4 (Tropomodulin-4)
TSSC4 (Tumour suppressing sub-chromosomal transferable candidate 4)
MICOS10-NBL1 (Neuroblastoma suppressor of tumourigenicity 1)
CCNG2 (Cyclin-G2)
USB1 (U6 snRNA phosphodiesterase Usb1)
CCNF (Cyclin-F, metazoan)
NCOA1, NCOA2, NCOA3 (Nuclear receptor coactivator Src-1)
ADORA2B (Adenosine A2B receptor)
NCSTN (Nicastrin)
AIRE, SP100, SP110, SP140, SP140L (Homogeneously-staining region)
CHGA, CHGB (Chromogranin A/B)
ATP8A2 (Phospholipid-transporting ATPase IB)
GAL3ST1, GAL3ST2, GAL3ST3, GAL3ST4 (Galactose-3-O-sulfotransferase)
CRIM1 (Hirudin/antistatin)
C1orf56 (Methylated in normal thymocytes protein)
ATP8B3 (Phospholipid-transporting ATPase IK)
ATP9B (Probable phospholipid-transporting ATPase IIB)
CCND1, CCND2, CCND3 (Cyclin D)
UTP20 (Down-regulated-in-metastasis protein)
OPLAH (Hydantoinase B/oxoprolinase)
ERP29 (Endoplasmic reticulum, protein ERp29)
TPD52, TPD52L1, TPD52L2, TPD52L3 (Tumour protein D52)
